Phenotype: afferent filamental artery
Species: Danio rerio
Database: ZFIN single-gene phenotypes, by affected structure or process
Description: Artery that enters the gill filament.
Identifier: ZFA:0005012
Synonyms: AFA; afferent filamental arteries
Parent terms: is a anatomical entity; is a artery; part of filamental artery; part of afferent branchial artery
Aspect: zebrafish anatomy

Genes whose perturbation gives this phenotype (1):
- eng (endoglin): (decreased length) eng<ump11/ump11>; hu5333Tg; la116Tg (AB) ZDB-PUB-230602-39
